Organism: Homo sapiens
Source: miEAA, GO Annotations indirect mature

microRNAs (2):
hsa-let-7c-5p, hsa-miR-26b-5p

microRNA set: translation elongation factor binding (GO:0061770)
